Set: regulation of astrocyte differentiation
Species: Homo sapiens
Database: Harmonizome dataset GO Biological Process Annotations 2025
Description: Any process that modulates the frequency, rate or extent of astrocyte differentiation. (Gene Ontology, GO_0048710)
Link: http://amigo.geneontology.org/amigo/term/GO:0048710
Set type: biological process
Association: gene-biological process associations from curated gene annotations
Measurement: association by literature curation

Genes (13):
- ID2 (inhibitor of DNA binding 2)
- BMP2 (bone morphogenetic protein 2)
- QKI (QKI, KH domain containing RNA binding)
- BIN1 (bridging integrator 1)
- IL6 (interleukin 6)
- HES5 (hes family bHLH transcription factor 5)
- CLCF1 (cardiotrophin like cytokine factor 1)
- SERPINE2 (serpin family E member 2)
- TTF2 (transcription termination factor 2)
- NOG (noggin)
- LOC102724023 (glutamine amidotransferase class 1 domain containing 3B)
- NOTCH1 (notch receptor 1)
- EPHA4 (EPH receptor A4)
